cellular response to immobilization stress
Mus musculus, Gene Ontology annotations

Any process that results in a change in state or activity of a cell (in terms of movement, secretion, enzyme production, gene expression, etc.) as a result of being rendered immobile.

Identifier: GO:0035903
Synonyms: cellular response to immobilisation stress
Parent terms: is a cellular response to stress; is a response to immobilization stress
Aspect: biological process
Evidence codes: ISO sequence orthology; ISS sequence or structural similarity

Genes annotated directly (1):
- Crhbp (corticotropin releasing hormone binding protein): involved in, ISS; ISO
